# brachydactyly type B2

Organism: Homo sapiens
Source: GenCC gene-disease validity submissions

Genes (1):
- NOG (noggin): supportive (autosomal dominant, Orphanet) PMID:17668388

Identifier: MONDO:0012658
